Nasopharyngeal Neoplasms
Homo sapiens, Enrichr library GeDiPNet 2023

Set type: genes associated with a disease
Resource: http://gedipnet.bicnirrh.res.in/

Genes (25):
CDKN2A, CIITA, EGFR, FGFR2, MECOM, CDKN2B, PALB2, LINC02571, HLA-A, TP53, EDNRA, WIF1, CDKN2B-AS1, NRAS, HLA-B, ITGA9, TNFRSF19, HRAS, PIK3CA, RASSF2, MMP2, CYP2A6, CEP128, MST1R, CLPTM1L
